GO0043542 endothelial cell migration
Rattus norvegicus, miEAA, miRWalk GO mature

microRNAs (3):
- rno-miR-21-5p
- rno-miR-494-3p
- rno-miR-132-3p
